CD209 (DC-SIGN) signaling
Rattus norvegicus, Reactome, Enrichment Map gene sets

Identifier: 10186459
Note: members projected from human orthologs

Genes (13):
- Icam2 (intercellular adhesion molecule 2)
- Lyn (LYN proto-oncogene, Src family tyrosine kinase)
- Fyn (FYN proto-oncogene, Src family tyrosine kinase)
- Pak1 (p21 (RAC1) activated kinase 1)
- Hras (HRas proto-oncogene, GTPase)
- Pak2 (p21 (RAC1) activated kinase 2)
- Rela (RELA proto-oncogene, NF-kB subunit)
- Kras (KRAS proto-oncogene, GTPase)
- Raf1 (Raf-1 proto-oncogene, serine/threonine kinase)
- Pak3 (p21 (RAC1) activated kinase 3)
- Relb (RELB proto-oncogene, NF-kB subunit)
- Cd209a (CD209a molecule)
- Nras (NRAS proto-oncogene, GTPase)
